Organism: Homo sapiens
Source: Comparative Toxicogenomics Database

Marker or mechanism genes (7):
- HRH1 (histamine receptor H1): PMID 12167471
- NPY (neuropeptide Y): PMID 12746121
- IL4 (interleukin 4): PMID 19672097
- TBXA2R (thromboxane A2 receptor): PMID 12167471
- CFTR (CF transmembrane conductance regulator): PMID 16083808
- VIP (vasoactive intestinal peptide): PMID 12746121, 14680090
- HNMT (histamine N-methyltransferase): PMID 17651147

Disease: Rhinitis
Identifier: MESH:D012220
